ZBTB8B (zinc finger and BTB domain containing 8B)
Homo sapiens, ChEA3 tissue library, cervix

Content: genes co-expressed with the factor in samples of this tissue

Co-expressed genes (300):
SSTR2, HNRNPA1P54, AP006285.1, AP006285.2, ZNF70, SYT5, CRX, ZNF506, GABPB2, TIPE3, CCDC27, ZNF101, TMEM116, SLC24A4, TSLIG3C, MYOG, DRAXIN, RPLP0P2, SEC14L6, DRC8, RPS20P22, BCDIN3D, AS3MT, DCUN1D3, PDE4C,
RNF125, ZDHHC15, ITIH5, PGBD4, SLC36A2, CA5A, ZNF268, SFTPB, MRPS17P1, DUSP28, GFOD2, KCTD19, HMGB1P39, EIF1AY, NKAP, GPR157, SLC11A1, MTHFD2P1, SLC19A3, HELB, LMOD3, DACT3, PCDHB1, RP11-473P24.2, KCNJ6,
FUT2, TCF23, ZNF677, OR13C4, PCDH11X, AC079907.1, OR7E5P, OR8X1P, PPBPP1, RP1-276J11.3, RP11-453N3.7, RP11-757O6.7, RP11-962G15.2, RP11-98H4.1, RP4-562D20.2, SNX3P1Y, YPEL5P3, ZNF114P1, RP11-472F19.1, RP11-490D19.11, ZNF397, ZNF567, TRMT9B, RP4-701O16.5, AC004062.2,
AC005255.6, BMP15, KRTAP9-9, OR2AJ1, OR2M1P, OR4D10, OR52S1P, OR52Z1, OR5AS1, OR6Y1, REG1CP, RP11-1081L13.5, RP11-432M8.20, RP11-736K12.1, RP11-74D3.2, RPL7AP72, RPL21P38, RP3-431P23.2, PLXDC1, DMC1, RP11-688D15.2, IGLV10-67, AC112220.2, AC135999.2, CRYGEP,
CTD-2020P22.1, CYP2C61P, EEF1A1P37, FAM166AP5, FGFR3P1, FTH1P14, GPN3P1, HAUS1P3, HNRNPDLP1, IGLC4, KRTAP10-9, KRTAP27-1, LARP7P1, LCE3B, LCE6A, LRRC30, MAGEA13P, MAGEB4, MED28P5, MTND6P13, NIP7P1, OR10G7, OR10J8P, OR14A16, OR2AI1P,
OR4A15, OR4A43P, OR4A9P, OR4C2P, OR4E2, OR51A3P, OR51G1, OR56A3, OR5BN2P, OR6C66P, OR6K2, OR6K3, OR6K5P, OR6R1P, OR6U2P, PRAMEF9, PRSS58, RAC1P8, RP1-52J10.9, RP11-102D18.1, RP11-1082I11.2, RP11-109E12.4, RP11-111A24.1, RP11-134C1.1, RP11-163O19.1,
RP11-169E6.3, RP11-219H23.2, RP11-279O22.1, RP11-347H15.1, RP11-357E16.1, RP11-366M4.8, RP11-432M8.21, RP11-448N11.1, RP11-476I15.6, RP11-552J9.6, RP11-56P9.4, RP11-598D12.1, RP11-632K21.7, RP11-701P16.3, RP11-713P14.1, RP11-715G15.2, RP4-552O12.1, RP5-1136G13.1, SLC20A1P3, STARP1, TRIM60P16, USP17L12, USP17L19, WARS2P1, KCNG4,
RP11-719N22.1, RP11-813N20.2, AL031601.4, ABHD17AP9, AGGF1P4, AL050303.12, AP006288.1, BNIP3P6, CH17-184J24.5, CH17-60O17.4, EI24P1, ELL2P4, FAM218BP, FTLP16, GSTA12P, GZMOP, HNRNPDP2, JCHAINP1, IGLVIV-53, IL25, KIR3DL1, KRTAP10-11, KRTAP8-1, MARK2P10, MRPL57P6,
MS4A13, MTCO3P41, MTND4LP31, MTND4P18, NANOGP3, OR4A5, OR4A50P, OR4C13, OR4K5, OR4R2P, OR51N1P, OR52E1, OR5AK3P, OR5D17P, OR5I1, OR5M13P, OR9K2, RARRES2P3, RARRES2P7, RP1-21P18.1, RP1-57E3.1, RP11-104C4.2, RP11-167P23.2, RP11-179G8.1, RP11-192B18.1,
RP11-21C4.5, RP11-272M24.2, RP11-313I2.6, RP11-321E2.11, RP11-323K10.1, RP11-368M16.8, RP11-390F10.3, RP11-408E1.1, RP11-40H19.1, RP11-497J7.1, RP11-541H12.1, RP11-560L11.1, RP11-569H17.1, RP11-56P9.6, RP11-56P9.8, RP11-707M1.9, RP11-93B21.1, RP11-97F8.1, RP13-147D17.1, RP3-437C15.2, RP4-801G22.2, RP5-926E3.1, RP6-60B16.1, RPEP5, RPS14P7,
TRAV8-7, TRIM51CP, UBA52P9, UBE2V1P11, VN1R33P, VN1R68P, DZANK1, NDUFV3, OR4A13P, RP5-1116H23.1, RAD51C, RP11-80F22.8, OR10G6, PTF1A, MTND2P18, OR5J1P, RNASE12, RP11-505K1.1, ZNF26, CTC-523E23.9, RP11-696N14.3, KRTAP12-4, PYY3, RP1-202I21.3, SIGLEC31P,
ATP1A4, H2AC2P, KRTAP9-1, FGF7P1, KRT19P6, OR4A11P, OR4S1, PPP1R26P3, PUDPP1, RFC3P1, RP4-555N2.4, AARS1P1, ABC12-47043100G14.2, ABC9-43961700F1.1, ABCB10P1, ABHD17AP8, AC002127.2, AC004386.3, AC004866.1, AC005042.1, AC005176.3, AC005357.1, AC005626.3, AC006070.12, AC006133.3
